Organism: Homo sapiens
Source: ChEA3 tissue library, hematopoietic
Content: genes co-expressed with the factor in samples of this tissue

Co-expressed genes (300):
AC111200.2, CA5A, FAM124A, CTB-134H23.3, TLCD2, CTC-281F24.3, ZFYVE26, FGF11, BICDL1, RP11-124D2.7, PRRG1, PRR19, RP1-276J11.3, RP11-21C4.5, YAP1P2, THAP12P9, TSPY1, RP11-96J19.4, OR1M4P, NDUFB2P1, AC010141.1, IFNA12P, RP5-1033H2.1, UTP25, RP11-13A1.2,
SLITRK3, TMCC1P1, IFNA6, MED28P4, AC079448.1, PIWIL1, CTB-60E11.11, RP3-400B16.2, LIPG, SLC17A3, IFNA8, RP11-234B24.5, KRT39, ZFP64P1, RP11-586D19.1, AL365202.1, LRIG2, LRRC2, LRP2BP, CCL16, SLC6A14, KB-1980E6.2, RP11-609L23.2, SSTR2, RP11-324E6.4,
CTIF, MOGAT3, PNCK, MYO3B, RP11-487E1.2, VN1R64P, SH2D3A, NPHP1, ADAMTS4, RP11-111M22.2, PTRH1, HAMP, OR4G3P, PRKN, RP11-235G24.2, EGFL8, PDE4C, AC009541.1, RP11-613F22.7, AFG2A, RP11-690I21.3, RP11-492C2.1, DACT3, OR5C1, TCF23,
ELOCP33, TACC2, OLIG3, DRAXIN, HOXC12, BCAM, RP11-60C6.6, DTWD1, CHST6, FFAR2, CCDC57, A2ML1, USHBP1, AC009237.2, RIMS2, ESR2, TSPAN10, TMEM134, GGT6, AC004813.1, SCN3B, WDR31, SCRG1, GEMIN6, RP11-1016B18.1,
MOBP, SLC28A2, FBXO27, PLXNA3, C20orf202, MTHFS, NPFFR1, TRAJ23, ZNF843, HYKK, VSIG1, MYH7B, WTIP, ZNF554, ZNF382, ZNF599, TYRO3, REXO1L1P, CFAP74, ATG10, PIGR, MYO15A, SLC51A, PCDHB1, RAB3B,
IGFL4, CATSPERG, SULT2A1, RP11-52B19.10, SV2B, AC092933.4, LRRC74B, SLC14A2, GHR, DENND2A, TBC1D32, AC073065.3, RP1L1, GOT1L1, GLB1L3, ACADL, HAP1, PLA2G4C, NOS1, FARP1, P2RX5-TAX1BP3, GTF2IRD1, SLC29A4, DISP2, AC016712.1,
CATSPERB, SYNPO2L, IYD, GJC1, TFAP4, FUT2, FAM197Y4, TNNT2, PRELP, ZNF556, MS4A10, FER1L4, HMGB1P39, PLPP2, MAS1, ZBTB8B, SLC16A10, TSLIG3C, OTUD6A, TMEM130, ZNF969P, SAMD5, IFT22, AS3MT, CA6,
POPDC1, ZNF713, AP4S1, C3orf70, EML1, ADAM29, GTF2IP7, MRPS18BP1, FLT3LG, PROSER3, FBXO48, AC005281.1, ZNF793, RP1-296G17.3, OPA3, CTRC, KCNK3, PKD1L2, BEND2, MOCS3, COLEC12, RP11-286N22.8, HOGA1, CA14, SLITRK2,
MCF2L2, CEP112, YWHAQP5, GPR83, CCDC40, UNC13C, VENTXP4, BMPR1A, KCTD19, GREB1, RGS12, CHST5, IL12RB1, SLC35E3, KIR3DX1, SYP, SLC1A6, SVOP, C5AR2, BCAS4, LASP1NB, CAPN12, CPT1C, SLC24A2, FITM2,
KSR2, AL645728.1, ZFP14, OPRD1, PPP3R2, MAST1, RP11-44F14.1, ZNF483, RP11-382D8.5, LGI1, ATCAY, SLC1A2, SLC52A1, SRGAP3, CIMIP5, DNAL1, CFAP221, DPY30, KCNJ5, AC110926.4, CCDC27, CTD-3107M8.1, CHDH, ARPIN, PRSS27,
TMPRSS4, SOX13, RERG, SLC9A3P3, SLC7A14, ASB18, CLN5, TTC16, SLC25A16, RPS6P20, RNF207, CAMK2B, METTL2B, ZNF774, TMEM52B, STRA6, TMEM120B, HES2, RFTN2, SCIN, ADIPOQ, SEC14L6, PRR27, GLIPR1L2, WDR83,
ACBD7, RSPH10B2, CTC-543D15.1, STMND1, RP11-15G8.1, APOOL, HNRNPA1P40, PGBD5, ZNF674, RSPH10B, ZNF383, C2orf92, SLC36A2, XKR4, RBM22P2, TRPV3, SLC60A2, MARVELD3, MPLKIP, CACNA1A, FAM9C, ADGRD1, TMC7, RPLP0P2, CYP4F8

Transcription factor: NANOG (Nanog homeobox)
